Organism: Homo sapiens
Source: MSigDB 2026.2.Hs, GO biological process

Members (9):
ATP11A ATP11B ATP11C ATP8A1 ATP8A2 ATP8B1 CDC50A CDC50B SCARB2

Set: GOBP_AMINOPHOSPHOLIPID_TRANSPORT
aminophospholipid transport
Exact source: GO:0015917
